acylglycerol catabolic process
Gallus gallus, Gene Ontology annotations

The chemical reactions and pathways resulting in the breakdown of acylglycerol, any mono-, di- or triester of glycerol with (one or more) fatty acids.

Identifier: GO:0046464
Synonyms: acylglycerol breakdown; acylglycerol catabolism; acylglycerol degradation
Parent terms: is a acylglycerol metabolic process; is a neutral lipid catabolic process; is a glycerolipid catabolic process
Child terms with annotated genes: triglyceride catabolic process (15); diacylglycerol catabolic process (4); monoacylglycerol catabolic process (4)
Aspect: biological process
Evidence codes: IBA biological aspect of ancestor; IEA electronic annotation; ISS sequence or structural similarity

Genes annotated directly (5):
- ABHD12 (abhydrolase domain containing 12): involved in, IEA; ISS
- ABHD2 (abhydrolase domain containing 2): involved in, IBA; IEA
- ABHD6 (abhydrolase domain containing 6): involved in, IEA
- LYPLA2 (lysophospholipase 2): involved in, IEA
- MGLL (monoglyceride lipase): involved in, IEA

Further genes annotated to more specific terms (20):
A0A8V0WZV8, AADAC, ABHD12B, APOA5, APOC3, DAGLA, DAGLB, DGKD, FABP4, LIPC, LIPE, LIPG, LOC771362, LPL, PNLIPRP1, PNLIPRP3, PNPLA1, PNPLA1L, PNPLA2, PNPLA4
